Set: chylomicron
Species: Homo sapiens
Database: Harmonizome dataset GO Cellular Component Annotations 2015
Description: A large lipoprotein particle (diameter 75-1200 nm) composed of a central core of triglycerides and cholesterol surrounded by a protein-phospholipid coating. The proteins include one molecule of apolipoprotein B-48 and may include a variety of apolipoproteins, including APOAs, APOCs and APOE. Chylomicrons are found in blood or lymph and carry lipids from the intestines into other body tissues. (Gene Ontology, GO_0042627)
Link: http://amigo.geneontology.org/amigo/term/GO:0042627
Set type: cellular component

Genes (12):
APOB APOC2 APOBR APOC3 LPL LSR APOH APOA5 APOA2 APOC1 APOE APOA1
